Rab GDP-dissociation inhibitor activity
Rattus norvegicus, Gene Ontology annotations

Prevents the dissociation of GDP from the small GTPase Rab, thereby preventing GTP from binding.

Identifier: GO:0005093
Parent terms: is a GDP-dissociation inhibitor activity
Aspect: molecular function
Evidence codes: IBA biological aspect of ancestor; IDA direct assay; IEA electronic annotation

Genes annotated directly (2):
- Gdi1 (GDP dissociation inhibitor 1): enables, IDA PMID:12426384; IEA; IBA
- Gdi2 (GDP dissociation inhibitor 2): enables, IDA PMID:8188702; IEA; IBA
